Organism: Drosophila melanogaster
Source: Gene Ontology annotations
Aspect: cellular component
Evidence codes: IDA direct assay; TAS traceable author statement

Genes annotated directly (5):
- msl-1 (male-specific lethal 1): is active in, IDA PMID:11014199; IDA PMID:18510926
- mof (males absent on the first): is active in, IDA PMID:18510926; IDA PMID:22421046 | located in, IDA PMID:11014199; TAS PMID:14745831; IDA PMID:28510597
- msl-3 (male-specific lethal 3): is active in, IDA PMID:18510926; IDA PMID:19029895 | located in, IDA PMID:11014199; IDA PMID:16079233; IDA PMID:24990964
- msl-2 (male-specific lethal 2): is active in, IDA PMID:18724933; IDA PMID:23084834; IDA PMID:23870142; IDA PMID:25452275; 2 more | located in, IDA PMID:16079233
- mle (maleless): is active in, IDA PMID:23870142; IDA PMID:30649456; IDA PMID:30805612 | located in, IDA PMID:16079233; IDA PMID:18562276

Further genes annotated to more specific terms (3):
lncRNA:roX2, JIL-1, lncRNA:roX1

GO term: X chromosome
The sex chromosome present in both sexes of species in which the male is the heterogametic sex. Two copies of the X chromosome are present in each somatic cell of females and one copy is present in males.
Identifier: GO:0000805
Parent terms: is a sex chromosome
Child terms with annotated genes: X chromosome located dosage compensation complex, transcription activating (8)
